# PD096005

Organism: Homo sapiens
Source: Probes & Drugs

Targets (4):
- LMNA (lamin A/C): biochemical pActivity 5.0
- ALDH1A1 (aldehyde dehydrogenase 1 family member A1): biochemical pActivity 4.4
- SKA: biochemical pActivity 5.08
- MAPT (microtubule associated protein tau): biochemical pActivity 4.95
